Organism: Homo sapiens
Source: miEAA, NPInter mature

microRNAs (33):
hsa-miR-586, hsa-miR-204-5p, hsa-miR-613, hsa-miR-181b-3p, hsa-miR-384, hsa-miR-3156-5p, hsa-miR-211-5p, hsa-miR-580-3p, hsa-miR-31-3p, hsa-miR-551b-3p, hsa-miR-206, hsa-miR-1297, hsa-miR-137-3p, hsa-miR-377-3p, hsa-miR-501-3p, hsa-miR-26a-2-3p, hsa-miR-4262, hsa-miR-1279, hsa-miR-1-3p, hsa-miR-539-5p, hsa-miR-500a-3p, hsa-miR-299-3p, hsa-miR-26b-3p, hsa-miR-4465, hsa-miR-154-3p,
hsa-miR-1915-3p, hsa-miR-675-3p, hsa-miR-488-3p, hsa-miR-382-5p, hsa-miR-410-3p, hsa-miR-502-3p, hsa-miR-1262, hsa-miR-218-1-3p

microRNA set: UBE2H
